Gene list: PUF6
Organism: Saccharomyces cerevisiae
Source: YeastEnrichr library PPI Hubs BioGRID 2018
Set type: interaction partners of the named gene

Genes (94):
HTA2, ARX1, RPL20A, PUF3, STM1, NAB2, SPT5, MAK11, YTM1, NOC4, RPL4B, RPP2B, TAF5, RLP7, RPL7B, NOP4, RPF2, CCR4, RPF1, BRX1, FPR4, SPB4, SUP35, SSF1, NOP58,
HTB2, TAF1, HAS1, NMD3, CSNK2A1, DHH1, URB1, MMS22, GIS2, RPL15B, VAM6, NIP7, NOC2, NPL3, RPL16A, BUD20, POL5, RRP5, RLP24, SHE2, FUN12, ASH1, RIX1, ELA1, RPL43B,
NOG2, EST1, NOP2, NOG1, RRP15, DBP10, RIX7, ESF1, CKA1, NOP1, DBP9, MPT5, JIP5, MAK5, TIF6, RPL5, RPL1A, RPL23A, RPC82, RPL8A, RPL27A, RPL8B, PUF6, GAR1, RRP12,
ERB1, DRS1, CKA2, NOP13, RPL25, ULP2, RPL3, NSA1, LOC1, NOP6, NUG1, BRE5, UBP3, BUL2, CIC1, SPT2, CBF5, GCN5, SBP1
